Archaeoglobus fulgidus DSM 4304: curated Gene Ontology annotations
Source: UniProt-GOA
Evidence codes: EXP inferred from experiment; IDA direct assay; IMP mutant phenotype; IPI physical interaction; ISS sequence or structural similarity; TAS traceable author statement

cytoplasm (cellular component, GO:0005737)
- AF_1695 (2-dehydropantoate 2-reductase): located in, ISS
- AF_1360 (Phosphate-specific transport system accessory protein PhoU homolog): located in, ISS
- glnK1 (Nitrogen regulatory protein GlnK1): located in, ISS
- glnA (Glutamine synthetase): located in, ISS
- rpo2C (DNA-directed RNA polymerase subunit Rpo2C): located in, ISS
- glnK2 (Nitrogen regulatory protein GlnK2): located in, ISS
- glnK3 (Nitrogen regulatory protein GlnK3): located in, ISS

membrane (cellular component, GO:0016020)
- tspO (Tryptophan-rich protein TspO): located in, IDA PMID:23651039

plasma membrane (cellular component, GO:0005886)
- amt3 (Ammonium transporter Amt3): located in, ISS
- aglB2 (Dolichyl-phosphooligosaccharide-protein glycotransferase 2): located in, ISS
- amt2 (Ammonium transporter Amt2): located in, ISS
- dld (D-lactate dehydrogenase): located in, EXP PMID:15803647
- aglB1 (Dolichyl-phosphooligosaccharide-protein glycotransferase 1): located in, ISS
- carS (CDP-archaeol synthase): located in, EXP PMID:25219966
- aglB3 (Dolichyl-phosphooligosaccharide-protein glycotransferase 3): located in, ISS
- amt1 (Ammonium transporter Amt1): located in, EXP PMID:16511180; located in, EXP PMID:16214888

proteasome core complex, alpha-subunit complex (cellular component, GO:0019773)
- psmA (Proteasome subunit alpha): part of, ISS

proteasome core complex, beta-subunit complex (cellular component, GO:0019774)
- psmB (Proteasome subunit beta): part of, ISS

DNA repair (biological process, GO:0006281)
- afung (Type-4 uracil-DNA glycosylase): involved in, IDA PMID:10777501

DNA topological change (biological process, GO:0006265)
- rgy (Reverse gyrase): involved in, IDA PMID:12048189; involved in, IDA PMID:12755601; involved in, IDA PMID:16407212

alanyl-tRNA aminoacylation (biological process, GO:0006419)
- alaS (Alanine--tRNA ligase): involved in, IMP PMID:17327676

cobalamin biosynthetic process (biological process, GO:0009236)
- cbiX (Sirohydrochlorin cobaltochelatase): involved in, TAS PMID:16835730

negative regulation of phosphate metabolic process (biological process, GO:0045936)
- AF_1360: involved in, ISS

negative regulation of phosphate transmembrane transport (biological process, GO:2000186)
- AF_1360: involved in, ISS

peptidyl-glutamate ADP-deribosylation (biological process, GO:0140291)
- AF_1521 (ADP-ribose glycohydrolase AF_1521): involved in, IDA PMID:23474714

purine nucleoside triphosphate catabolic process (biological process, GO:0009146)
- AF_2237 (dITP/XTP pyrophosphatase): involved in, IDA PMID:11452035

regulation of DNA-templated transcription (biological process, GO:0006355)
- tfs (Transcription factor S): involved in, ISS

tRNA surveillance (biological process, GO:0106354)
- cca (CCA-adding enzyme): involved in, IDA PMID:25640237

tRNA wobble cytosine modification (biological process, GO:0002101)
- tiaS (tRNA(Ile2) 2-agmatinylcytidine synthetase TiaS): involved in, IDA PMID:20139989

tetrapyrrole metabolic process (biological process, GO:0033013)
- tspO: involved in, IDA PMID:23651039

(S)-2-(5-amino-1-(5-phospho-D-ribosyl)imidazole-4-carboxamido) succinate lyase (fumarate-forming) activity (molecular function, GO:0070626)
- purB (Adenylosuccinate lyase): enables, ISS

2-dehydropantoate 2-reductase activity (molecular function, GO:0008677)
- AF_1695: enables, ISS

2-isopropylmalate synthase activity (molecular function, GO:0003852)
- leuA (Probable 2-isopropylmalate synthase): enables, ISS

3'-5' DNA helicase activity (molecular function, GO:0043138)
- xpb (DNA 3'-5' translocase XPB): enables, EXP PMID:29285929; enables, EXP PMID:16600867
- hel308 (ATP-dependent DNA helicase Hel308): enables, IDA PMID:17558417

5'-3' RNA polymerase activity (molecular function, GO:0034062)
- rpo2C: enables, ISS

ADP-ribosylglutamate-[protein] hydrolase activity (molecular function, GO:0140293)
- AF_1521: enables, IDA PMID:23474714

ATP binding (molecular function, GO:0005524)
- nadK (NAD kinase): enables, IDA PMID:16242716

ATP hydrolysis activity (molecular function, GO:0016887)
- xpb: enables, EXP PMID:16600867
- hel308: enables, EXP PMID:17558417

CCA tRNA nucleotidyltransferase activity (molecular function, GO:0004810)
- cca: enables, EXP PMID:25640237; enables, EXP PMID:14592988

CCACCA tRNA nucleotidyltransferase activity (molecular function, GO:0160016)
- cca: enables, IDA PMID:25640237

CDP-2,3-bis-(O-geranylgeranyl)-sn-glycerol synthase activity (molecular function, GO:0043338)
- carS: enables, EXP PMID:25219966

D-lactate dehydrogenase activity (molecular function, GO:0047809)
- dld: enables, IDA PMID:10601217

FMN binding (molecular function, GO:0010181)
- feR (Ferric-chelate reductase (NAD(P)H)): enables, IDA PMID:10593977

L-alanine dehydrogenase (NAD+) activity (molecular function, GO:0000286)
- ala (Alanine dehydrogenase): enables, IDA PMID:15516582

L-aspartate dehydrogenase [NAD(P)+] activity (molecular function, GO:0033735)
- nadX (L-aspartate dehydrogenase): enables, EXP PMID:16731057

L-malate dehydrogenase (NAD+) activity (molecular function, GO:0030060)
- mdh (Malate dehydrogenase): enables, EXP PMID:19555779

N6-(1,2-dicarboxyethyl)AMP AMP-lyase (fumarate-forming) activity (molecular function, GO:0004018)
- purB: enables, ISS

NAD binding (molecular function, GO:0051287)
- nadK: enables, IDA PMID:16242716
- ala: enables, IDA PMID:15516582; enables, IDA PMID:15313611

NAD+ kinase activity (molecular function, GO:0003951)
- nadK: enables, IDA PMID:16242716

NADH dehydrogenase (quinone) (non-electrogenic) activity (molecular function, GO:0050136)
- AF_0343 (NAD(P)H dehydrogenase (quinone)): enables, EXP PMID:16672604

NADPH dehydrogenase (quinone) activity (molecular function, GO:0008753)
- AF_0343: enables, EXP PMID:16672604

RNA ligase (GTP) activity (molecular function, GO:0170057)
- rtcB (tRNA-splicing ligase RtcB): enables, ISS

XTP diphosphatase activity (molecular function, GO:0036222)
- AF_2237: enables, IDA PMID:11452035

acetate-CoA ligase (ADP-forming) activity (molecular function, GO:0043758)
- AF_1211 (Acetate--CoA ligase [ADP-forming] I): enables, EXP PMID:11790732
- AF_1938 (Acetate--CoA ligase [ADP-forming] II): enables, EXP PMID:11790732

aminoacyl-tRNA deacylase activity (molecular function, GO:0002161)
- alaS: enables, IMP PMID:17327676

beta-ribofuranosylaminobenzene 5'-phosphate synthase activity (molecular function, GO:0043793)
- AF_2089 (Beta-ribofuranosylphenol 5'-phosphate synthase): enables, EXP PMID:12142414; enables, ISS

class I DNA-(apurinic or apyrimidinic site) endonuclease activity (molecular function, GO:0140078)
- ogg (8-oxoguanine DNA glycosylase/AP lyase): enables, EXP PMID:11425515

cobalt ion binding (molecular function, GO:0050897)
- cbiX: enables, IDA PMID:21173279

dITP diphosphatase activity (molecular function, GO:0035870)
- AF_2237: enables, IDA PMID:11452035

ferric-chelate reductase (NADH) activity (molecular function, GO:0140618)
- feR: enables, EXP PMID:10593977

ferric-chelate reductase (NADPH) activity (molecular function, GO:0052851)
- feR: enables, EXP PMID:10593977

flavin adenine dinucleotide binding (molecular function, GO:0050660)
- dld: enables, IDA PMID:10601217

geranylgeranylglycerol-phosphate geranylgeranyltransferase activity (molecular function, GO:0047295)
- AF_0404 (Digeranylgeranylglyceryl phosphate synthase): enables, EXP PMID:25219966

glutamate synthase (NADPH) activity (molecular function, GO:0004355)
- gltB (Archaeal glutamate synthase [NADPH]): enables, ISS

glutamine synthetase activity (molecular function, GO:0004356)
- glnA: enables, EXP PMID:11571143

glycerol-1-phosphate dehydrogenase (NAD+) activity (molecular function, GO:0106357)
- egsA (Glycerol-1-phosphate dehydrogenase [NAD(P)+]): enables, EXP PMID:19558961

glycerol-1-phosphate dehydrogenase (NADP+) activity (molecular function, GO:0106358)
- egsA: enables, EXP PMID:19558961

glycerol-3-phosphate dehydrogenase (NADP+) activity (molecular function, GO:0141153)
- gpsA (NADP(+)-dependent glycerol-3-phosphate dehydrogenase): enables, EXP PMID:15557260

glycine-tRNA ligase activity (molecular function, GO:0004820)
- glyS (Glycine--tRNA ligase): enables, ISS

identical protein binding (molecular function, GO:0042802)
- sepS (O-phosphoserine--tRNA(Cys) ligase): enables, IPI with UniProtKB:O30126 PMID:17351629
- AF_0834 (Ferritin-like diiron domain-containing protein): enables, IPI with UniProtKB:O29424 PMID:15837202
- AF_2260 (Translin): enables, IPI with UniProtKB:O28024 PMID:23353787
- AF_1503 (histidine kinase): enables, IPI with UniProtKB:O28769 PMID:21397188
- copA (Probable copper-exporting P-type ATPase): enables, IPI with UniProtKB:O29777 PMID:18547529
- alaS: enables, IPI with UniProtKB:O28029 PMID:19423669; enables, IPI with UniProtKB:O28029 PMID:24919148

isocitrate dehydrogenase (NADP+) activity (molecular function, GO:0004450)
- icd (Isocitrate dehydrogenase [NADP]): enables, EXP PMID:17401542; enables, EXP PMID:9325430

ketol-acid reductoisomerase activity (molecular function, GO:0004455)
- ilvC (Ketol-acid reductoisomerase (NAD(P)(+))): enables, EXP PMID:25172159

ligase activity, forming carbon-nitrogen bonds (molecular function, GO:0016879)
- tiaS: enables, IDA PMID:20139989

nucleotidyltransferase activity (molecular function, GO:0016779)
- AF_0263 (Bifunctional IPC transferase and DIPP synthase): enables, IDA PMID:17526717

ornithine cyclodeaminase activity (molecular function, GO:0008473)
- AF_1278 (Ornithine cyclodeaminase): enables, ISS

oxidoreductase activity, acting on metal ions, NAD or NADP as acceptor (molecular function, GO:0016723)
- feR: enables, IDA PMID:10593977

peptide chain release factor N(5)-glutamine methyltransferase activity (molecular function, GO:0102559)
- mtq2 (Release factor glutamine methyltransferase Mtq2): enables, ISS

phosphoglycerol geranylgeranyltransferase activity (molecular function, GO:0047294)
- AF_0403 (Geranylgeranylglyceryl phosphate synthase): enables, EXP PMID:24684232; enables, EXP PMID:16377641; enables, EXP PMID:19558961

phosphotransferase activity, for other substituted phosphate groups (molecular function, GO:0016780)
- AF_0263: enables, IDA PMID:17526717

protein binding (molecular function, GO:0005515)
- psmA: enables, IPI with UniProtKB:Q9P996 PMID:12614609; enables, IPI with UniProtKB:Q9P996 PMID:30559193
- psmB: enables, IPI with UniProtKB:O29760 PMID:12614609; enables, IPI with UniProtKB:O29760 PMID:30559193
- wtpB (Molybdate/tungstate transport system permease protein WtpB): enables, IPI with UniProtKB:O30144 PMID:17322901
- wtpC (Molybdate/tungstate import ATP-binding protein WtpC): enables, IPI with UniProtKB:O30143 PMID:17322901

protein dimerization activity (molecular function, GO:0046983)
- glyS: enables, ISS

protein homodimerization activity (molecular function, GO:0042803)
- AF_1360: enables, ISS
- feR: enables, IDA PMID:10593977
- ala: enables, IDA PMID:15516582

protein serine kinase activity (molecular function, GO:0106310)
- AF_0665 (Probable serine/threonine-protein kinase BUD32 homolog): enables, ISS

reverse gyrase activity (molecular function, GO:0160097)
- rgy: enables, IDA PMID:12048189; enables, IDA PMID:12755601; enables, IDA PMID:16407212

ribonucleoside triphosphate phosphatase activity (molecular function, GO:0017111)
- AF_0901 (Probable inosine/xanthosine triphosphatase): enables, ISS

sirohydrochlorin cobaltochelatase activity (molecular function, GO:0016852)
- cbiX: enables, IDA PMID:16835730

tRNA (guanine(6)-N2)-methyltransferase activity (molecular function, GO:0160117)
- trm14 (tRNA (guanine(6)-N2)-methyltransferase): enables, ISS

tetrapyrrole binding (molecular function, GO:0046906)
- cbiX: enables, IDA PMID:21173279
- tspO: enables, IDA PMID:23651039

uracil DNA N-glycosylase activity (molecular function, GO:0004844)
- afung: enables, IDA PMID:10777501; enables, EXP PMID:22646210; enables, EXP PMID:20453094

zinc ion binding (molecular function, GO:0008270)
- tfs: enables, ISS
- amzA (Archaemetzincin): enables, IDA PMID:22937112
